Gene list: C19orf25
Species: Homo sapiens
Database: Harmonizome dataset Pathway Commons Protein-Protein Interactions
Description: chromosome 19 open reading frame 25.  (NCBI Entrez Gene Database, 148223)
Link: http://www.ncbi.nlm.nih.gov/gene/148223
Set type: interacting protein
Association: protein-protein associations from low-throughput or high-throughput protein-protein interaction data
Measurement: association by data aggregation

Genes (14):
BRME1, CCDC85B, CEP170P1, CKAP5, COPS9, DUT, HNRNPH2, KNTC1, NBAS, RINT1, SCFD2, UBC, ZW10, ZWILCH
